Relations of Homo sapiens GUCD1 in curated interaction databases, through Pathway Commons

GUCD1 interacts with ADAM12 (IntAct/BioGRID) [PMID 32296183]; ADAMTSL4 (IntAct/BioGRID) [PMID 32296183]; AMIGO1 (BioGRID) [PMID 33961781]; APP (BioGRID) [PMID 21832049]; ATP23 (IntAct/BioGRID) [PMID 32296183]; BEGAIN (IntAct/BioGRID) [PMID 32296183]; CPSF7 (IntAct/BioGRID) [PMID 32296183]; CRX (IntAct/BioGRID) [PMID 25416956]; CTAG1A (IntAct/BioGRID) [PMID 32296183]; CTAG1B (IntAct/BioGRID) [PMID 32296183]; CTH (IntAct/BioGRID) [PMID 25416956, 32296183]; CYSRT1 (IntAct/BioGRID) [PMID 32296183]; DRC12 (IntAct/BioGRID) [PMID 32296183]; ELAVL1 (BioGRID) [PMID 19322201]; FCHO1 (IntAct/BioGRID) [PMID 32296183]; FHL3 (IntAct/BioGRID) [PMID 32296183]; FUCA2 (IntAct/BioGRID) [PMID 32296183]; GORASP1 (IntAct/BioGRID) [PMID 28514442, 33961781]; HESX1 (IntAct/BioGRID) [PMID 32296183]; HNRNPA1L2 (BioGRID) [PMID 33961781]; HOXA1 (IntAct/BioGRID) [PMID 32296183]; HSPB7 (IntAct/BioGRID) [PMID 32296183]; ID3 (IntAct/BioGRID) [PMID 32296183]; IMPDH1 (IntAct/BioGRID) [PMID 28514442, 33961781]; ISCA2 (IntAct/BioGRID) [PMID 32296183].
GUCD1 interacts with KATNBL1 (IntAct/BioGRID) [PMID 32296183]; KPRP (IntAct/BioGRID) [PMID 32296183]; KRT40 (IntAct/BioGRID) [PMID 25416956]; KRTAP1-1 (IntAct/BioGRID) [PMID 32296183]; KRTAP1-5 (IntAct/BioGRID) [PMID 32296183]; KRTAP10-7 (IntAct/BioGRID) [PMID 25416956]; KRTAP10-8 (IntAct/BioGRID) [PMID 32296183]; KRTAP10-9 (IntAct/BioGRID) [PMID 32296183]; KRTAP13-3 (IntAct/BioGRID) [PMID 32296183]; KRTAP19-5 (IntAct/BioGRID) [PMID 32296183]; KRTAP19-6 (IntAct/BioGRID) [PMID 32296183]; KRTAP3-2 (IntAct/BioGRID) [PMID 32296183]; KRTAP3-3 (IntAct/BioGRID) [PMID 32296183]; KRTAP4-2 (IntAct/BioGRID) [PMID 32296183]; KRTAP5-6 (IntAct/BioGRID) [PMID 32296183]; KRTAP5-7 (IntAct/BioGRID) [PMID 32296183]; KRTAP9-2 (IntAct/BioGRID) [PMID 32296183]; KRTAP9-8 (IntAct/BioGRID) [PMID 32296183]; LASP1 (IntAct/BioGRID) [PMID 32296183]; LCE1C (IntAct/BioGRID) [PMID 32296183]; LCE2A (IntAct/BioGRID) [PMID 32296183]; LCE2B (IntAct/BioGRID) [PMID 32296183]; LCE2D (IntAct/BioGRID) [PMID 32296183]; LHX3 (IntAct/BioGRID) [PMID 32296183]; LNX1 (IntAct/BioGRID) [PMID 32296183].
GUCD1 interacts with MAP2K5 (IntAct/BioGRID) [PMID 32296183]; MEOX2 (BioGRID) [PMID 32296183]; MME (IntAct) [PMID 23289620]; MORN3 (IntAct/BioGRID) [PMID 32296183]; MORN4 (IntAct/BioGRID) [PMID 32296183]; MTMR8 (BioGRID) [PMID 33961781]; NDUFAF6 (IntAct/BioGRID) [PMID 32296183]; NEDD4 (BioGRID) [PMID 24743017]; NGLY1 (IntAct/BioGRID) [PMID 25416956, 31515488, 32296183]; PCBD2 (IntAct/BioGRID) [PMID 32296183]; PCNA (IntAct) [PMID 26030842]; PCSK5 (IntAct/BioGRID) [PMID 32296183]; PFDN5 (IntAct/BioGRID) [PMID 32296183]; PSMA1 (IntAct/BioGRID) [PMID 32296183]; PTH1R (IntAct/BioGRID) [PMID 32296183]; RSPO4 (IntAct/BioGRID) [PMID 32296183]; RUNX3 (IntAct/BioGRID) [PMID 32296183]; SLC25A48 (IntAct/BioGRID) [PMID 32296183]; SLC31A1 (BioGRID) [PMID 33961781]; SMCP (IntAct/BioGRID) [PMID 32296183]; SPRY1 (IntAct/BioGRID) [PMID 32296183]; SYNGAP1 (IntAct/BioGRID) [PMID 32296183]; TCF4 (IntAct/BioGRID) [PMID 25416956]; TEPSIN (IntAct/BioGRID) [PMID 32296183]; TFAP2D (IntAct/BioGRID) [PMID 32296183].
GUCD1 interacts with TOLLIP (IntAct/BioGRID) [PMID 32296183]; TRIM42 (IntAct/BioGRID) [PMID 32296183]; TSPAN4 (IntAct/BioGRID) [PMID 32296183]; TXN2 (IntAct/BioGRID) [PMID 32296183]; VASN (IntAct/BioGRID) [PMID 32296183]; XPNPEP1 (BioGRID) [PMID 33961781]; YPEL3 (BioGRID) [PMID 32296183]; ZBTB42 (IntAct/BioGRID) [PMID 32296183]; ZCCHC13 (IntAct/BioGRID) [PMID 32296183]; ZNF250 (IntAct/BioGRID) [PMID 32296183]; ZNF655 (IntAct/BioGRID) [PMID 32296183]; ZNF705D (IntAct/BioGRID) [PMID 32296183]; ZNF835 (IntAct/BioGRID) [PMID 32296183]; ZRANB1 (BioGRID) [PMID 35944360].